Organism: Mus musculus
Source: Enrichr library MGI Mammalian Phenotype 2017
Set type: genes associated with a phenotype

Genes (80):
- Mir127 (microRNA 127)
- Psen1 (presenilin 1)
- Stat3 (signal transducer and activator of transcription 3)
- Ghr (growth hormone receptor)
- Dhrs3 (dehydrogenase/reductase 3)
- ERVFRD-1
- Irs1 (insulin receptor substrate 1)
- Srsf10 (serine and arginine-rich splicing factor 10)
- Pak1ip1 (PAK1 interacting protein 1)
- Jmjd6 (jumonji domain containing 6)
- Ryr1 (ryanodine receptor 1, skeletal muscle)
- Onecut1 (one cut domain, family member 1)
- Meg3 (maternally expressed 3)
- Esx1 (extraembryonic, spermatogenesis, homeobox 1)
- Nedd4 (neural precursor cell expressed, developmentally down-regulated 4)
- Nabp2 (nucleic acid binding protein 2)
- Sav1 (salvador family WW domain containing 1)
- Grk2 (G protein-coupled receptor kinase 2)
- Xrcc5 (X-ray repair complementing 5)
- Zeb1 (zinc finger E-box binding homeobox 1)
- Ercc1 (excision repair cross-complementing rodent repair deficiency, complementation group 1)
- Pik3ca (phosphatidylinositol-4,5-bisphosphate 3-kinase catalytic subunit alpha)
- Birc6 (baculoviral IAP repeat-containing 6)
- Igf2 (insulin-like growth factor 2)
- Rpsa (ribosomal protein SA)
- Brca2 (breast cancer 2, early onset)
- Xpa (xeroderma pigmentosum, complementation group A)
- Alkbh1 (alkB homolog 1, histone H2A dioxygenase)
- Mcm4 (minichromosome maintenance complex component 4)
- Hnrnpd (heterogeneous nuclear ribonucleoprotein D)
- Fgf8 (fibroblast growth factor 8)
- Maml1 (mastermind like transcriptional coactivator 1)
- RNR2
- Chd2 (chromodomain helicase DNA binding protein 2)
- Rtl1 (retrotransposon Gaglike 1)
- Fancd2 (Fanconi anemia, complementation group D2)
- Smpd3 (sphingomyelin phosphodiesterase 3, neutral)
- Sc5d (sterol-C5-desaturase)
- Utf1 (undifferentiated embryonic cell transcription factor 1)
- Sin3b (transcriptional regulator, SIN3B (yeast))
- Hsd17b2 (hydroxysteroid (17-beta) dehydrogenase 2)
- Dhcr7 (7-dehydrocholesterol reductase)
- Gab1 (growth factor receptor bound protein 2-associated protein 1)
- Crtap (cartilage associated protein)
- Vangl2 (VANGL planar cell polarity 2)
- Ssr3 (signal sequence receptor, gamma)
- Kras (Kras proto-oncogene, GTPase)
- Psat1 (phosphoserine aminotransferase 1)
- Picalm (phosphatidylinositol binding clathrin assembly protein)
- Xrcc4 (X-ray repair complementing 4)
- Slc43a2 (solute carrier family 43, member 2)
- Jarid2 (jumonji and AT-rich interaction domain containing 2)
- Celf1 (CUGBP, Elav-like family member 1)
- Csf2 (colony stimulating factor 2 (granulocyte-macrophage))
- Foxj1 (forkhead box J1)
- Cul7 (cullin 7)
- Sp2 (Sp2 transcription factor)
- Wdr62 (WD repeat domain 62)
- Pdgfa (platelet derived growth factor, alpha)
- Brd7 (bromodomain containing 7)
- Mitf (melanogenesis associated transcription factor)
- Igf2bp1 (insulin-like growth factor 2 mRNA binding protein 1)
- Ryr2 (ryanodine receptor 2, cardiac)
- Eef2 (eukaryotic translation elongation factor 2)
- Fst (follistatin)
- Gjb2 (gap junction protein, beta 2)
- Atmin (ATM interactor)
- Grhl3 (grainyhead like transcription factor 3)
- Rad23b (RAD23 homolog B, nucleotide excision repair protein)
- Fgfrl1 (fibroblast growth factor receptor-like 1)
- Rgcc (regulator of cell cycle)
- Nos3 (nitric oxide synthase 3, endothelial cell)
- Dlk1 (delta like non-canonical Notch ligand 1)
- Tbp (TATA box binding protein)
- Vps25 (vacuolar protein sorting 25)
- Pds5b (PDS5 cohesin associated factor B)
- Ptges3 (prostaglandin E synthase 3)
- Fbxl12 (F-box and leucine-rich repeat protein 12)
- Dlg1 (discs large MAGUK scaffold protein 1)
- Pds5a (PDS5 cohesin associated factor A)

Gene set: MP:0004201 fetal growth retardation
